GO term: BLOC-1 complex
Species: Homo sapiens
Database: Gene Ontology annotations
Description: A protein complex required for the biogenesis of specialized organelles of the endosomal-lysosomal system, such as melanosomes and platelet dense granules. Many of the protein subunits are conserved between mouse and human; the mouse complex contains the Pallidin, Muted, Cappuccino, Dysbindin, Snapin, BLOS1, BLOS2, AND BLOS3 proteins.
Identifier: GO:0031083
Parent terms: is a BLOC complex
Aspect: cellular component
Evidence codes: IBA biological aspect of ancestor; IDA direct assay; IEA electronic annotation; IPI physical interaction; ISS sequence or structural similarity

Genes annotated directly (14):
- BLOC1S1 (biogenesis of lysosomal organelles complex 1 subunit 1): part of, IDA PMID:15102850; IDA PMID:22203680; IPI PMID:22203680; IEA; 1 more
- BLOC1S2 (biogenesis of lysosomal organelles complex 1 subunit 2): part of, IDA PMID:15102850; IDA PMID:22203680; IPI PMID:22203680; IBA; 1 more
- BLOC1S3 (biogenesis of lysosomal organelles complex 1 subunit 3): part of, IDA PMID:15102850; IDA PMID:17182842; IDA PMID:22203680; IPI PMID:22203680; 2 more
- BLOC1S4 (biogenesis of lysosomal organelles complex 1 subunit 4): part of, IDA PMID:22203680; IPI PMID:22203680; IBA; IEA
- BLOC1S5 (biogenesis of lysosomal organelles complex 1 subunit 5): part of, IDA PMID:15102850; IDA PMID:17182842; IDA PMID:22203680; IPI PMID:22203680; 2 more
- BLOC1S6 (biogenesis of lysosomal organelles complex 1 subunit 6): part of, IDA PMID:12019270; IDA PMID:15102850; IDA PMID:17182842; IDA PMID:22203680; 3 more
- DTNBP1 (dystrobrevin binding protein 1): part of, IDA PMID:15102850; IDA PMID:22203680; IPI PMID:22203680; IBA
- KXD1 (KxDL motif containing 1): colocalizes with, ISS
- PI4K2A (phosphatidylinositol 4-kinase type 2 alpha): colocalizes with, IDA PMID:21998198
- SNAP25 (synaptosome associated protein 25): colocalizes with, IDA PMID:19546860
- SNAP47 (synaptosome associated protein 47): colocalizes with, IDA PMID:19546860
- SNAPIN (SNAP associated protein): part of, IDA PMID:15102850; IDA PMID:22203680; IPI PMID:22203680; IEA; 1 more
- STX12 (syntaxin 12): colocalizes with, IDA PMID:19546860
- WASHC4 (WASH complex subunit 4): colocalizes with, IDA PMID:23676666
